Organism: Rattus norvegicus
Source: Gene Ontology annotations
Aspect: cellular component
Evidence codes: IBA biological aspect of ancestor; IEA electronic annotation; ISO sequence orthology; ISS sequence or structural similarity

Genes annotated directly (1):
- Klhdc8b (kelch domain containing 8B): is active in, IBA | located in, ISS; IEA; ISO

GO term: cellularization cleavage furrow
A plasma membrane invagination at the site of separation of a multi-nucleate cell or syncytium into individual cells.
Identifier: GO:0110070
Parent terms: is a plasma membrane region
